Organism: Homo sapiens
Source: GenCC gene-disease validity submissions

Genes (1):
- TTC21A (tetratricopeptide repeat domain 21A): strong (autosomal recessive, Labcorp Genetics (formerly Invitae)) PMID:30929735

Disease: spermatogenic failure 37
Identifier: MONDO:0032744
